Compounds and their targets, Probes & Drugs
Organism: Homo sapiens

mardepodect: LGALS3 (biochemical pActivity 6.68); PDE4D (biochemical pActivity 5.76); PDE10A (inhibitor; biochemical pActivity 9.43; cellular pActivity 9.15; drug target)
PD008745: LGALS3 (inhibitor)
Galectin-8N-IN-1: LGALS8 (biochemical pActivity 5.75); LGALS3 (biochemical pActivity 5.3); LGALS9 (biochemical pActivity 4.57)
Galectin-3/galectin-8-IN-1: LGALS8 (cellular pActivity 5.15); LGALS3 (cellular pActivity 5.25)
BETA-METHYLLACTOSIDE: LGALS9 (biochemical pActivity 4.64); LGALS8 (biochemical pActivity 4.21)
PD217823: LGMN (biochemical pActivity 6.75)
PD217723: LGMN (biochemical pActivity 6.8)
Legumain inhibitor 1: LGMN (biochemical pActivity 8.44)
PD135854: LGMN (covalent)
PD135856: LGMN (covalent)
PD135859: LGMN (covalent)
PD135862: LGMN (covalent)
PD135997: LGMN (covalent)
PD135999: LGMN (covalent)
AEP-IN-3: LGMN (inhibitor; biochemical pActivity 8.11; cellular pActivity 7.01)
PMID24775305C7u: LGMN (inhibitor; biochemical pActivity 9.05)
PD194178: LGMN (inhibitor; covalent)
Ac-YVAD-CMK: LGMN (inhibitor; covalent); F26P21.60 (inhibitor; covalent)
PD133326: LHCGR
PD133327: LHCGR
LUF5771: LHCGR (cellular pActivity 5.72)
EC359: LIFR (biochemical pActivity 5.62)
PD098264: LIG1 (biochemical pActivity 4.6)
PD183046: LIG1 (biochemical pActivity 4.6)
PD148236: LIG1 (biochemical pActivity 4.89); RTT109 (biochemical pActivity 4.92)
L82: LIG1 (biochemical pActivity 4.92)
L67: LIG1 (biochemical pActivity 5.0); LIG3 (biochemical pActivity 5.0)
L189: LIG1 (biochemical pActivity 5.3); LIG3 (biochemical pActivity 5.05); LIG4 (biochemical pActivity 5.3)
PD180138: LIG1 (biochemical pActivity 5.4)
PD181228: LIG1 (biochemical pActivity 5.4)
PD180391: LIG1 (biochemical pActivity 6.1); FAAH (biochemical pActivity 6.1)
BLEOMYCIN: LIG1 (inhibitor); LIG3 (inhibitor)
DOXORUBICIN: LIGA (biochemical pActivity 5.3); DNAG (biochemical pActivity 5.03); 30 (biochemical pActivity 5.52)
PD095787: LIGA (biochemical pActivity 5.6)
PD242540: LIMK1 (biochemical pActivity 4.43); IKBKB (biochemical pActivity 5.13); CHUK (biochemical pActivity 4.68)
PD218151: LIMK1 (biochemical pActivity 5.28)
WAY-301529: LIMK1 (biochemical pActivity 5.36)
PD218036: LIMK1 (biochemical pActivity 5.4)
WAY-251148: LIMK1 (biochemical pActivity 5.6)
WAY-651445: LIMK1 (biochemical pActivity 5.7)
